RTTN (Homo sapiens): relations recorded in curated interaction databases

RTTN interacts with ACE2 (BioGRID) [PMID 36057605]; ANLN (BioGRID) [PMID 31586073]; CEP135 (IntAct/BioGRID) [PMID 26638075, 34079125]; DHX9 (IntAct/BioGRID) [PMID 30021884]; DISC1 (IntAct) [PMID 31413325]; GAN (BioGRID) [PMID 26460568]; HCST (BioGRID) [PMID 33961781]; HLA-B (BioGRID) [PMID 33961781]; KIF23 (BioGRID) [PMID 31586073]; OBSL1 (BioGRID) [PMID 31343991]; OPALIN (BioGRID) [PMID 33961781]; PRKN (BioGRID) [PMID 35256949]; STIL (BioGRID) [PMID 34079125]; TACSTD2 (BioGRID) [PMID 33961781]; TOP3B (BioGRID) [PMID 35748872]; UBC (BioGRID) [PMID 23314748]; VIRMA (BioGRID) [PMID 29507755].